GO term: photoresponse recovery
Species: Homo sapiens
Database: Gene Ontology annotations
Description: The processes required for a photoreceptor to recover, following light activation, so that it can respond to a subsequent light stimulus. Photoreceptor recovery requires the shutoff of active participants in the phototransduction cascade, including the visual pigment and downstream signal transducers.
Identifier: GO:0036368
Parent terms: is a response to light stimulus
Aspect: biological process
Evidence codes: IC inferred by curator; IEA electronic annotation; IMP mutant phenotype; ISS sequence or structural similarity

Genes annotated directly (10):
- ARR3 (arrestin 3): involved in, IC PMID:37268727
- GNB5 (G protein subunit beta 5): involved in, ISS
- GRK1 (G protein-coupled receptor kinase 1): involved in, IMP PMID:12601058; IC PMID:15946941
- GRK7 (G protein-coupled receptor kinase 7): involved in, IC PMID:12601058; IMP PMID:12601058
- GUCA1A (guanylate cyclase activator 1A): involved in, IMP PMID:19459154; IMP (part of visual perception) PMID:30184081
- RGS9 (regulator of G protein signaling 9): involved in, IMP PMID:14702087; ISS; IEA
- RGS9BP (regulator of G protein signaling 9 binding protein): involved in, IMP PMID:14702087
- SAG (S-antigen visual arrestin): involved in, IC PMID:26200343
- SLC24A2 (solute carrier family 24 member 2): involved in, ISS (causally upstream of phototransduction; part of cellular response to high light intensity)
- SLC24A4 (solute carrier family 24 member 4): involved in, ISS (causally upstream of phototransduction; occurs in cone photoreceptor outer segment; part of cellular response to high light intensity); IEA
